Disease: Paget disease of bone 3
Species: Mus musculus
Database: Alliance of Genome Resources disease annotations
Description: A Paget's disease of bone that has material basis in heterozygous mutation in the SQSTM1 gene on chromosome 5q35.
Identifier: DOID:0081366
Synonyms: Paget's disease of bone 3; PDB3
Parent terms: is a autosomal dominant disease; is a Paget disease of bone
Evidence codes: IEA electronic annotation

Associated genes (1):
- Sqstm1 (sequestosome 1): implicated via orthology, IEA based on SQSTM1 (Hsa)
